SARS coronavirus hypothetical protein sars7a from Virus-Host PPI P-HIPSTer 2020
Homo sapiens, Enrichr library COVID-19 Related Gene Sets 2021

Set type: gene sets from coronavirus studies: infection signatures, host interactors and screen hits
Resource: https://maayanlab.cloud/covid19/

Genes (37):
PDE4D, ARHGEF4, YWHAB, GRB2, CD8A, DAAM1, ARHGEF11, UBD, WASF1, VCAM1, ITGA4, B2M, STAT3, EVL, YWHAQ, KIR3DS1, UBC, YWHAG, YWHAZ, PSMD4, FASLG, FMNL1, BAG3, DIAPH1, ARRB2,
LILRB2, LILRB1, YWHAH, STAT1, SFN, SRPK2, YWHAE, FN1, BRCA1, SRC, PFAS, EZR
